# PRSS53

Organism: Homo sapiens
Source: miEAA, NPInter precursor

microRNAs (2):
hsa-mir-320a, hsa-mir-150
